# UDP-galactosyltransferase activity (GO:0035250)

Organism: Danio rerio
Source: FishEnrichr library GO Molecular Function 2018
Set type: genes annotated to a Gene Ontology molecular function

Genes (14):
b4galt6 colgalt2b b3galt1b b3galt6 si:ch211-13f8 LOC100537407 LOC100333524 si:ch211-114l13 b3galt10.1 b3galt2 b3galt1a b3galt11 si:ch73-195i19 colgalt1
